iron ion sequestering activity
Macaca mulatta, Gene Ontology annotations

Binding to an iron ion to prevent it from interacting with other partners or to inhibit its localization to the area of the cell or complex where it is active.

Identifier: GO:0140315
Parent terms: is a metal ion sequestering activity
Aspect: molecular function
Evidence codes: IEA electronic annotation

Genes annotated directly (3):
- FTH1 (ferritin heavy chain 1): enables, IEA
- NAGLU (N-acetyl-alpha-glucosaminidase): enables, IEA
- LCN2 (lipocalin 2): enables, IEA
